Organism: Homo sapiens
Source: Blood transcription modules (Li and others, 2014)

Genes (11):
ACSL4 ATF2 CHUK HIF1A IREB2 NPTN OSTM1 ROCK1 SIRT1 SYNJ1 TCF12

Module: TBA (M180)
